Organism: Homo sapiens
Source: Harmonizome dataset Klijn et al., Nat. Biotechnol., 2015 Cell Line Gene Expression Profiles
Set type: cell line
Association: gene-cell line associations by differential expression of gene across cell lines
Measurement: gene expression by RNA-seq

High expression (653):
LINC01465, DUSP11, LOC100652758, SPATA33, SNORA66, PALS1, SNORD103A, PEX39, MAPK1IP1L, RPS15, BMS1, SF3B3, FIBP, WDHD1, MAN1B1-DT, RFC1, KPNB1, CFL1, HCCS, DDX19B, CLDND2, EMC3-AS1, HNRNPF, DLGAP5, EIF2S1,
SART1, GBF1, FER1L5, SEC13, SMS, ACTN1, LOC100289092, ASF1B, CHKB-DT, SNORD103B, LINC00910, URB1-DT, GPHN, ZNRD2, SNORA50A, PPWD1, FAM161B, KIFC1, SLC30A9, SNRNP27, WDR54, KIAA0586, NDUFS8, SNORA69, DNAJB7,
KTN1, ERCC6L2, RBM23, SPC24, SUPT16H, VAC14, TRIM59, BBS1, EXOSC6, DCTN1, WDR24, TCTN2, FLYWCH1, SCYL1, OGG1, ISCA2, PCNX3, LOC100506083, STAMBP, CUL4B, BRMS1, LBX2, MID1, BANF1, FZR1,
H2AC17, YIF1A, TCF19, LOC100505771, NACC1, LINC01144, UHRF1, RBM25, DLX4, GTF2F1, LOC100507437, GPR162, PPDPF, APOBEC3F, PPP3CA-DT, RAF1, HDGFL2, CDK1, SNORA3A, AAK1, CEP83-DT, PELI3, AP2M1, MRPL11, RPGRIP1L,
SLF2, RBM4B, CCT7, FERMT2, NPRL3, TLE4, LIN52, LOC100287808, LLGL1, NFU1, MGARP, SF3B2, SLC2A4RG, JMJD1C-AS1, MORN1, ABHD16B, HCFC1R1, FZD2, B3GNT1, ACTR10, GFM2, TNFRSF1A, H2BC13, FANCA, CCS,
DPCD, ODAD3, LRR1, FCF1, VAC14-AS1, SRRT, TMX1, PIGQ, NRM, THOC6, MUS81, BRPF1, CDC27, KCTD17, RBM14, LMNB2, RUFY2, PPP2R5D, BCKDK, PTK7, CENPQ, AGBL2, AP1M1, NLGN2, SAMD15,
SNORD97, PMM1, NDOR1, PCSK4, TMEM107, BRIP1, RTEL1, NF1, LBX2-AS1, CWF19L1, EVI5L, LOC100289511, MOB1A, TADA3, XPO6, TCOF1, NEK1, LRRFIP2, LOC391322, MNAT1, FHDC1, CIDECP1, LOC401052, TIMM23, RAD18,
BABAM1, COL5A2, NCOA4, EXOC6B, TOB2, ERH, CDH4, PSMD6, RPP14, RANBP3, DNA2, STX1B, PIANP, RTRAF, RCE1, PAGR1, DDX19A, C11orf68, TGOLN2, DHFR, SEMA6B, BRK1, MGAT2, CCHCR1, POLE2,
SLC25A41, GSDMD, PRRT3, MED20, EIF1AD, KIF23, DPYSL3, STPG3, TSNAXIP1, PDE12, FOXRED2, ZBTB46, STPG3-AS1, KLC2, RNASEH2C, XRCC6, LRRC8E, C14orf119, WDR19, SNORA17B, ITGA2B, DNAL1, ARF4, CCT5, WNK4,
L3MBTL2, C1QL1, SERPINB6, MPP2, MYH9, FANCC, TRIO, EIF3C, TOX4, RELA, VTI1B, OSGEP, RAVER1, RAD51B, MED16, HDAC3, KLHL26, LOC100505932, PCBP1, SRSF5, HCN2, CKMT2-AS1, PCNX1, LOC100507634, P3H3,
KIF7, TCEAL3, ACD, GUF1, COMMD4, BCL2L2-PABPN1, CEP78, NCAPD2, ATP2A1, RIN1, PRKACA, COQ7, TPX2, LOC100129534, PYCR3, DCUN1D3, SLC30A3, C4orf46, MBNL1-AS1, MB21D2, ZNF580, PKM, ROPN1L, ADI1, SP2,
TRAPPC5, SCNN1D, CACNA1I, FAM114A1, NGEF, ZFP41, PHKG2, GINS3, AGPS, DRAP1, PABPN1, SPCS3, APEX2, MEIS2, RAB1B, ATP6V1D, TBC1D2, TREX1, CHRAC1, HERC4, C22orf46P, ZC3H3, BSG, CWC22, PPP6R2,
GLI4, SPOCD1, WNT3, ICMT-DT, SMC4, SNORD118, DPYD, TAOK2, CIRSR, CFAP263, MAPK12, DLK2, HNRNPA3, TMEM59L, SLC38A6, ARIH1, MOGS, CDPF1, CHTF18, COQ4, RPLP0, LOC100130856, CFAP119, NEDD8, TJAP1,
LOC100272217, IPO11, KAT5, PACS1, ASB16-AS1, C1QL4, COL1A1, NEDD8-MDP1, MAP3K6, SPOP, ZNF213-AS1, AKAP5, MRPL28, FUS, PDE6G, FANCD2, LOC100507395, TOB2P1, SWI5, CDCA3, PHLPP2, CHD8, BBOF1, COG4, CNFN,
FAM120A, MAP2K2, AP5B1, NCAPH2, GTF3C1, CDH24, MIR3651, EIF4E2, GTSE1, PFDN1, MGAT5B, SLC71A2, EID2B, MAMSTR, COL12A1, MED27, ZNF488, LPP-AS2, RAB23, TTC28-AS1, MRI1, HIRIP3, SNORA84, SCAMP4, ARFGAP1,
ALG12, RBFOX2, CBX1, TMEM43, STK38, THUMPD3-AS1, TSPAN10, RCN3, LOC283335, SNORD43, METTL27, LOC81691, RPL36AL, STMN3, SPRYD4, LTB4R, RABL2B, WNT2B, RBBP6, NPTXR, ELOF1, CCP110, PRPS2, SMYD5, SELENOO,
ZC3H7B, ALDH3B1, SPDL1, EXOC5, ZNF629, ZFTRAF1, UBE2I, RNF20, C5orf34, THUMPD1, ATG14, IFT54, IQCC, INCA1, RRM1, C11orf71, ACTR1A, HMGN2, LMF2, UBE2L3, STAC2, MVB12A, GBE1, TOMM22, MICA,
FLJ38717, CNTLN, POLR2E, C1QTNF6, TECR, SNORA60, RPL37, PIAS4, PAXX, DNAJC7, KPNA6, MRTFA, CHST7, LOC644656, L3HYPDH, PLIN3, NFIC, TBC1D12, KANK2, PITPNM1, MICAL3, TCEAL1, BRCA1, CUTA, UBXN11,
TEDC2, CAMK2N2, CCNB1, SBNO2, SNF8, DSN1, XPNPEP3, RNF40, PHF2, MEA1, SUSD5, EDC4, BRD4, SIX1, ZDHHC24, ABHD8, LOC648987, KIFBP, TPI1, TMUB2, TEX56P, SMC2, LY6K, KHSRP, GTSE1-DT,
TNKS2-DT, CIZ1, NDUFV1, DPP9, LOC100288181, PRKCSH, CBX6, DHX16, HSPA1B, TP73, PLXNB2, ZNF512B, YWHAH, PDK2, TPM2, MBTPS2, TBL3, GADD45GIP1, DPP9-AS1, FLNB, TMF1, LMNA, PYGL, LOC100147773, HRH1,
PLK2, RANBP17, MAP4K5, CALCOCO2, NF2, ELP5, LOC100652972, EMC3, KMT2E-AS1, BRD3OS, WASH2P, PRRT2, ERBIN, TBC1D10B, RIOX1, RNASEH2A, ADGRG6, CRLF1, PIN1, DBF4B, ZMYND10, CACTIN-AS1, PODNL1, CNTNAP1, XPO1,
TLCD2, CDC45, NUP214, PIDD1, ODF2, NONO, PPP1CA, NPHP1, TGFB1I1, SOCS4, FLYWCH2, NEMF, DYNC1H1, KIF18B, TMPRSS6, PTPRS, METTL22, COQ6, NMT1, TM9SF1, TOLLIP-DT, TCEA2, ERCC6L, PROSER3, NANS,
ENTPD5, AXL, CCDC85B, PALM, UACA, TUBG2, LOC283887, WDR70, ARL6IP1, PDHB, UBAC1, UQCC1, HDLBP, S1PR5, CBX7, SLC35A4, IFT22, DPP3, CCDC77, ANKRD54, CAVIN1, CDC37, SETD5, PCGF6, FBXL9P,
KIF20B, LOC100630918, DOHH, IL17RC, ARHGAP17, MTSS2, CFAP57, MAPRE1, MTCH1, NUTF2, GPRIN1, SNORA17A, ADAMTSL5, MED6, BICD2, UBA3, SRRM2-AS1, VPS52, APPL1, L1CAM, EFHC1, TEX261, METTL17, PRSS36, BCL7C,
APC2, TEAD3, GUCD1, EPHA4, MFAP2, PDS5A, RHBDL3, NOTCH4, SNTA1, S100A3, OLA1, GLE1, MRPL17, MSL3, IQCK, ECI2, EFEMP2, ZNF22-AS1, SNORA16A, TMEM256, SYNGR1, NUBP1, ITGA5, TUBG1, AKR7A2,
SEZ6L2, SNRPD3, CBY1, ELFN2, PRIM2, CPSF1, CDC5L, LCAT, RTEL1-TNFRSF6B, CRISPLD2, FERRY3, GNA11, KHDRBS1, GJC1, PLK1, COL5A3, CSPG4, LSM14B, PRPF6, MYL9, DLG1-AS1, FCRLB, GNB3, TROAP, AGPAT1,
CCDC183-AS1, MIR4746, SHMT1

Low expression (802):
ARL5A, SNORD96A, E2F5, MT-TP, ZFP62, NARS1, BTNL9, RMC1, SLC35D4, USF3, RBFA, MPIG6B, CNDP2, ESRRA, SERPINI1, PMVK, RIOK3, SLC10A5, CA13, ACAD8, RPL17-C18orf32, STAU2, TMEM182, STPG4, CHCHD7,
HEATR5B, CFP, RACK1, PPP4R3B, PRH1, STK26, PCMTD1, GLCCI1, OSGIN2, INTS12, TXNL1, SOS1-IT1, ZCCHC8, MIR632, CCNP, NR4A2, DPY19L1P1, TMEM179B, FOXK2, CEBPZ, GNRHR, AVL9, COL4A3, PANK2, PLCB2,
STRN, FOXN2, MGST2, MIR611, AMMECR1L, HUS1, SEC11C, CENPB, PLAG1, SMAD2, ALG9, ERMP1, SLX1A, VPS26B, CAMKMT, LTAP1, LYPLA1, PTPN13, PRR4, ARK2N, ZNF85, VPS4B, PDE5A, SPATA6L, RPL17,
ARAP2, LOC100133315, ZDHHC1, ZNF641, MMAA, ANKRD46, MEX3C, ZNF713, MBNL3, PTDSS1, FHIT, FMO5, NIPAL2, DIAPH2, DDN, CLCN5, CATSPERH, SLC3A2, FABP5, WWP1, RUFY3, RAPGEF5, SRSF8, ALKBH2, NDUFAF6,
KDM7A, ZNF493, RCHY1, GARS1, MTND2P28, TAS2R5, CCNT2, MCMDC2, OTUD6B, ENTPD3, TRIM41, CHCHD2, MBD1, LINC00662, ZNF154, MTDH, IER3IP1, CFAP53, ICA1, CYP27A1, R3HDM1, PSME4, UTP23, RBIS, COMMD1,
TSPAN12, DDC, VMA22, ANP32A-IT1, ZNF41, PAFAH2, ZCCHC2, SEMA6A, ERLEC1, ATP5F1A, SMAD7, STAG3L4, EEF1G, MANBA, LYG2, E2F6, C17orf107, IRAK1BP1, ACVR1C, LRPPRC, ZNF236, SNORD58B, ZDHHC23, C18orf32, FAM168B,
PTGR3, WDR45, TXNL4A, SNORA5B, TMEM258, ZNF253, UBE2D3, ACTR3C, PPIA, KCNMB4, FNDC8, FAIM, DYM, RMP64, NIT2, ASAH1, SLC25A32, IMMP1L, KCNAB1, C8orf44-SGK3, FAM117B, PARP8, KCP, ZNF8, ZNF620,
PKP4, ZNF706, PLCB1, PSPH, ZNF81, ATP6V0A2, DDI2, CRIPT, ZFP36L2, SPOPL, LMBRD1, CHD7, ZNF283, SLC9B1, NUDT9, SLC19A2, SEC61G, GRIP1, MIR4461, NEK9, TSGA10, MARS2, TMX2, TOMM70, MYCBP2,
SUMF2, MBP, ASNS, MAVS, CHAC1, SOS1, ZNF561-AS1, INTS15, KLHL8, USP3-AS1, LEAP2, RAB6A, ZNF708, MAP1LC3B2, MSRB2, TMEM126B, TCEA1, TRIM69, UBXN2B, CRACD, PIGN, PPP1R21, PQBP1, FASTKD4, CXorf38,
IDI2-AS1, FAM217B, SLC13A4, FERMT3, KIF16B, ZNF407-AS1, VPS37C, LOC285074, MLANA, RPS27, PIAS2, TERF1, MIR4657, MT-CO2, ZFAND1, SH3BGR, PDE8B, SAMD10, IMP4, ZNF93, CLN8, TAB3, TYW1, KLHL28, SLC60A1,
IRAG1, OVGP1, LOC100287896, ZNF506, RUNDC3B, RIOX2, VWA8, VN1R1, SC5D, KDSR, CCDC120, CMYA5, TMCC1, MTHFD2L, INE1, MT-TN, NCOA2, GALM, TRIM36, MARCHF7, MLLT3, ARFGEF1, DPY19L4, RPRD1A, POLB,
HELB, TANK, USP3, MTIF2, SLA2, RFX3, AP5S1, SGPP2, RPL7, HLA-DMB, WDR74, MTRNR2L2, IDI1, AP1AR, SATB1, TMEM81, USP38, RAD21-AS1, OXR1, CCDC126, CEBPZOS, MDS2, ERV3-1, SLC67A2, RMDN2,
FDFT1, SS18, KIAA0040, ELF1, ELOC, DCAF13, RAB38, CTDP1, LINC00847, KBTBD3, COMMD3-BMI1, LOC100507258, FES, DENND2D, GPR180, VIL1, KCNRG, MFAP3L, MGAT4A, HDHD2, ZNF84, TFCP2L1, RBBP8, STX17-AS1, TMEM68,
RP9, ABHD18, ZNF680, LOC645513, NOA1, COX6C, GALNT4, ZNG1B, SLC38A5, BMI1, BKGD, SMYD2, SNHG6, FBXO11, SNX16, TMTC2, MLLT10, RB1CC1, SNORD54, MRPL49, PEX5, HEMK2, CISD2, SLC66A2, DPH6,
DPP7, TIMM17B, NMU, DNAJA2, MT-TW, PORCN, THAP12, BSX, ARL6, GALNT1, MRPL15, SESN3, RCCD1, TIGD2, RAB2A, ARL10, LOC646021, LGALS9, PPIEL, MBLAC2, C6orf163, DEPTOR, ANKRD49, GPKOW, POP1,
ZMYM2, ZNF776, LOC732360, ATL2, GOLGA6L5P, SGK3, MAP3K2, TM7SF3, TDG, SRP72, SNX31, RAG1, CFLAR, DNAJB9, ZNF117, GPT2, OTUD6B-AS1, LOC653739, ZNF100, CREG1, PUS3, ERCC5, PMS2P4, ABHD13, VPS36,
RAMAC, MIR4426, ZBTB10, TNFRSF14, HGD, HOMER1, COMMD10, SDCBP2, PNPT1, LEPROTL1, C1orf56, LIG4, MCCC1, TMEM117, ZNF704, DHCR7, MIR4741, ACTR3B, GRSF1, GPR19, ZNF573, LOC100129931, PRDX5, PPFIBP2, ANKRD16,
POC1B-GALNT4, GYG2, CYB5R2, CADPS2, CABLES1, TMEM192, TRPS1, B3GALT4, SLC39A4, QDPR, LOC401127, ATP7B, TMEM70, SNRPE, DAP3, UQCRB, WAC-AS1, TMEM135, BRCC3, TIMM21, RGS16, ENOPH1, ANK2, CYP51A1, PAX6,
ZDHHC5, C9orf72, TKFC, WDR7, ATP6V0B, IMPACT, MIR1292, SPCS2, MT-TA, NDUFAF7, WASH7P, DNAJB14, STK3, ZNF233, PSD4, BIVM-ERCC5, MOB4, UBE2V2, FYRD1, RELCH, KLF13, MARK2, MRPL48, SAT1, CTRL,
GUSBP2, MXI1, TCHP, FTSJ1, TMEM168, SBSPON, SELENOI, ZNF300, MRPS5, ZNG1A, SNORA5C, EIF2B5, ANGPT2, LDLRAD4, BCL9, PDZK1, MGST1, CCDC81, IKBKB, RNY5, TBCD, SETDB2, ADNP2, CDC42SE1, ZNF578,
NIPSNAP2, CABYR, SFT2D3, TMEM220, UVSSA, WDSUB1, SLX1A-SULT1A3, FGD3, COX7A2L, ATG9B, CCDC148, THYN1, MTRNR2L8, EXOC1, CFAP221, ROBO1, UBE2D4, AFF1, AHCYL2, AGO4, SPARCL1, PPIC, THAP9-AS1, SBF2-AS1, CCZ1,
RPGR, SMIM19, UBL3, ZFTA, SNORD18A, TRMT44, SNORA5A, RAD21, TBC1D14, THNSL1, WDR25, TAF5L, KLHDC9, WAC, SNORD15A, H3-3A, COPS5, GUCY2C, FUNDC1, CCT6A, TRIM52, SNX19, FN3KRP, FAM184A, CFLAR-AS1,
ZPR1, NIFK, MIR3917, BCOR, HARBI1, N4BP2L2, RAB17, ZNF547, VRK2, POLR2K, HMGN3-AS1, ZNF761, VAMP4, GPR75-ASB3, TMEM50B, HOOK1, DNAJC1, PROSER1, CCDC90B, MRPS17, TSTD1, ASB3, NCK2, UQCRH, LOC728743,
THADA, UQCRBP1, KATNAL2, LOC100505716, ZNF566, RPP38, COX17, FRK, MIR17HG, THSD1P1, PLBD1, RPUSD4, POGK, ATP6V1H, UVRAG, SLC39A8, SNORD59B, EPC2, PGAP2, RRAGD, BPNT2, RADX, EPB41L5, PTPN6, SVIL,
COMMD3, GPD2, PDE7A, LANCL1, USP6NL, DHFR2, STAM2, RALGAPA2, ZSCAN12P1, RALA, ZNF792, ZNF544, TMEM128, PPP1R14B, SYDE2, HSD17B4, TMEM232, PAPSS1, TPM3P9, SLC11A2, SDAD1, HPX, TTC39C, SETD6, MLYCD,
UBN2, NCAPD3, NOS3, ZNF571-AS1, MBD5, PACC1, ZNG1E, SYBU, ATP6V1C1, SIRAL1, DNAJC3, VAMP5, MAML3, YTHDF3, CYP2R1, LRRC8B, C11ORF48, NLK, ACMSD, COXFA4L2, CLTRN, ABCG5, ZNF813, CCNY, PCNP,
CPEB4, UBE2Q1, TMEM183BP, TMX3, HSD17B12, INO80C, COLEC11, ZNF575, CDC16, SLC2A13, FLJ41757, LRRC61, ZBTB7B, LAMTOR3, MIR3654, ATP5F1EP2, ZNF394, LOC100506136, RNF19A, DUSP2, SLC15A2, ELAC1, IMPA1, MIR4742, ADCK1,
LINC01560, SACK1E, TRIM13, LOC644762, RSPO1, ZNF141, GAB2, PMS2P5, GSPT2, HMGB1, PIGF, ZNF596, CYP51A1-AS1, NSUN3, GGACT, BOLA2, TPD52L1, SNHG33, BST1, HSPE1-MOB4, EBAG9, MACROD2, PSMD14, ZSCAN2, ARMCX5,
PREPL, UBA1, PTER, VPS35, OTUB1, BUD23, TBC1D25, TPTE2P5, RHOQ, NAALADL1, TMC2, RNPC3, TPD52, SNORD59A, THUMPD2, DLAT, BRWD1, RNASEH2B, ACOX3, ZBTB44, RASGRP4, PANX1, ROCK1P1, SH2D4A, UBA6-DT,
TMEM102, ZNF350, PLCH1, PRXL2A, POLR2D, CYP3A5, LOXL4, KIF21A, LOC100507460, HSD17B10, NYNRIN, H3P6, ME2, RNR2, ALG1, KICS2, VCAN, RPL23AP53, PLD6, TAF6L, STAG3L3, PHKG1, SNORD16, MCTP1, RHOT1,
RNF170, NFATC4, SAP18, LYSMD1, ATP8B5P, SNHG8, GCA, PRPF40B, UPK3BL1, ZNF26, FAM3C, IAH1, STAT5A, FRAT2, AK9, ANKRD10, MYO1D, ORC4, SARAF, MIR1182, KLHL24, CHN2, COA4, ALG11, LOC100506469,
UGGT1, CNTF, ZNF137P, FBXL14, CCNT2-AS1, COMMD6, CEPT1, AZIN1, SLC5A4, CALM2, TMEM161B-DT, DSCC1, VDAC2, COX18, SNORD104, GPX3, UBE2E2, RSAD1, UBR5, HIPK3, VOPP1, DCUN1D5, SMIM30, PURB, ZNF585A,
LOC440300, DDB1

Gene set: HBL-100
